Kinase: ERBB2 (erb-b2 receptor tyrosine kinase 2)
Organism: Homo sapiens
Source: KEA3, PTMsigDB library
Content: substrates from PTMsigDB

Substrates (7):
BBC3, CDK1, CTNNB1, DOCK7, ERBB2, LDHA, PLXNB1
